# Laryngeal Neoplasms

Organism: Homo sapiens
Source: miEAA, miRWalk Diseases mature

microRNAs (2):
- hsa-miR-16-5p
- hsa-miR-203a-3p
